Organism: Homo sapiens
Source: Enrichr library DisGeNET
Set type: genes associated with a disease
Resource: https://www.disgenet.org

Genes (21):
ABCG5, ABCG8, ACE, AGT, APOB, CBS, HIF1A, KIF1B, LDLR, LDLRAP1, LOC102724560, MTHFR, PCSK9, REN, RET, SDHB, SDHD, SETD2, STAT1, VHL, YY1AP1

Gene list: Renal Artery Stenosis
